hereditary spastic paraplegia 55
Rattus norvegicus, Rat Genome Database disease ontology annotations

A hereditary spastic paraplegia that has material basis in mutation in the C12ORF65 gene on chromosome 12q24.

Identifier: DOID:0110807
Synonyms: autosomal recessive spastic paraplegia 55; autosomal recessive spastic paraplegia type 55; SPG55
Parent terms: is a autosomal recessive disease; is a hereditary spastic paraplegia
Evidence codes: ISO sequence orthology

Genes annotated directly (1):
- Mtrfr (mitochondrial translation release factor in rescue): ISO from OMIM; ISO from ClinVar PMID:20598281
